chemorepulsion involved in postnatal olfactory bulb interneuron migration
Macaca mulatta, Gene Ontology annotations

The creation and reception of signals that repel olfactory bulb interneurons from the subventricular zone as a component process in tangential migration.

Identifier: GO:0021836
Synonyms: negative chemotaxis involved in postnatal olfactory bulb interneuron migration
Parent terms: is a negative chemotaxis; part of postnatal olfactory bulb interneuron migration
Aspect: biological process
Evidence codes: IEA electronic annotation

Genes annotated directly (2):
- ROBO1 (roundabout guidance receptor 1): involved in, IEA
- SLIT2 (slit guidance ligand 2): involved in, IEA
